Signature: Lung_Hsu09_4genes
Species: Homo sapiens
Database: GeneSigDB
Description: Table 1. Four-gene signature from nine lung cancer cell lines predicts survival of 111 NSCLC patients
Tissue: Lung
Study organism: Human
Platform: affy_U133Plus2
Source paper: PMID 19920108, Table11

Genes (4):
ADGRL1 ANKRD49 EGLN2 RABAC1
